Transcription factor: HOXD1 (homeobox D1)
Species: Homo sapiens
Database: ChEA3 tissue library, muscle
Content: genes co-expressed with the factor in samples of this tissue

Co-expressed genes (300):
COL5A3, OLFM2, NOTCH3, ASPN, CXCR4, FOXE1, AC009336.19, CITED1, ACAN, PEAR1, UBTD2, FZD10, COL4A1, PLPPR4, EMILIN3, DCAF12L2, HAPLN3, C1QTNF3, PLP1, HOXD4, DRD5P1, PTF1A, ITM2A, HOXD8, POSTN,
EBF2, HOXC4, SDC2, OTOF, DCAF12L1, HOXB9, EFHD1, AC240274.1, NID1, PLXND1, FNDC1, COL6A6, PROKR1, CAPN6, FGF19, PLAGL1, OGN, MEOX2, LY6H, RHBDL3, DPYSL5, H1-0, PABIR2, HOXA1, CHODL,
SORCS2, SHISA6, GPC4, HELT, KRT39, HNRNPH3, FAM43A, CNTNAP4, RPL14, GCG, RPRM, INS-IGF2, NRK, TRIM10, LRRN1, NR5A1, LBR, CGGBP1, PTGES3, PEG10, ADA, SCUBE3, TMEM26, HNRNPA1, IGDCC4,
C1QTNF2, CETP, GNB3, COXFA4L2, HMX1, RPL29, AGTR1, SERTAD4, PRND, ZIC3, EFS, PSIP1, TSPAN12, TNMD, CYP1B1, RP1-152L7.5, ELF4, CCN3, PRR18, DBX1, TPPP3, ZNF488, CRY1, LSM3P3, SEPTIN4,
ATP12A, ZCCHC12, HOXC5, PLAC1, CLSTN3, LFNG, POGLUT3, MMD2, SOX10, GPC3, KCNK5, ROBO3, NPPC, BCORL1, CDX2, FHDC1, SPARC, INSM2, YWHAH, COL27A1, PDGFRB, IGSF1, DCAF12, HMGN2, ANGPTL6,
PSAT1, PHGDH, GLIPR2, GJA4, DIPK1C, PRR32, GPX7, SLC7A3, RP11-599J14.2, UCMA, SCML2, MADCAM1, ASNS, AFAP1L2, COL4A2, FBL, KCNE5, VWA1, RPL4, EPB41L2, RTN4RL2, B4GALT6, EDA, LMX1B, RUSC1,
TNN, TUBB2B, KERA, CALCR, NRM, CPA1, ASIC1, GABRQ, HOXD9, TACR3, ATF3, DACH1, CHST1, RPL36A, DESI2, GFI1, RPS3A, PPP1R14A, CRTAC1, TRPC6, RAP2C, SPIN4, MSL1, MEST, SCML1,
HNRNPA3, PRDM13, MCAM, SEPTIN6, FGF20, B3GLCT, FEV, HCN3, HOXC6, TCEAL7, EIF3L, ARHGAP36, EEF1G, OXER1, RPS4X, HOXD13, CACNA1H, C1DP5, GRB2, KREMEN2, NNAT, ZIC2, IL17B, USP1, HOXB8,
ADAMTS10, HS6ST2, EIF3E, NUP62CL, PLEKHG4, LRRC71, RPL10, NTN4, ENPP6, CASP2, ADORA2A, FOXS1, NEMP1, GLO1, ADAMTS7, SNRPA, COL5A1, SUSD2, IL20RA, KRT40, SPRED2, NRARP, EN2, RFLNB, RPS2,
SEPHS1, KATNB1, ERBB3, BMP1, TTYH2, GSTM3P1, SOSTDC1, RP11-819M15.2, RPL18, RAC1, CDCA7, DKKL1, RPL6, RPS24, FOXD3, SP9, PEG3, RAMP2, MAGEL2, KIF24, SGSM3, TBXT, COL20A1, COL8A1, MYL5,
ADAMTS16, CSNK1E, FANCI, RPS7, NBPF15, ARF5, RBM11, ZRANB2, DLK1, NEURL1B, UBE2A, H2BC16P, CNOT6, CCNO, H2BW1, SOX21, DNMT3B, VAMP7, DCHS2, NKX2-8, RP11-505P4.5, CLCN5, PRPS1, BARHL2, HLA-B,
GLA, RPL27A, CTD-2358C21.2, CDC7, CPNE2, KHDRBS1, PHETA2, CDK2, GDI1, RPS9, UTF1, EDC3, CALD1, MYH3, NKX2-2, SERPINA11, BEX5, SKI, TCF7L1, OLIG2, WWP2, PARP1, TIMELESS, KLRG2, COL1A1
